Organism: Canis lupus familiaris
Source: Gene Ontology annotations
Aspect: biological process
Evidence codes: IBA biological aspect of ancestor; IEA electronic annotation

Genes annotated directly (6):
- PUS1 (pseudouridine synthase 1): involved in, IEA; IBA
- PUS10 (pseudouridine synthase 10): involved in, IBA; IEA
- PUSL1 (pseudouridine synthase like 1): involved in, IBA; IEA
- PUS3 (pseudouridine synthase 3): involved in, IBA; IEA
- TRUB1 (TruB pseudouridine synthase family member 1): involved in, IEA
- RPUSD2 (RNA pseudouridine synthase domain containing 2): involved in, IEA

Further genes annotated to more specific terms (2):
- RPUSD4 (RNA pseudouridine synthase D4)
- TRUB2 (TruB pseudouridine synthase family member 2)

GO term: tRNA pseudouridine synthesis
The intramolecular conversion of uridine to pseudouridine in a tRNA molecule.
Identifier: GO:0031119
Parent terms: is a pseudouridine synthesis; is a tRNA modification
Child terms with annotated genes: mitochondrial tRNA pseudouridine synthesis (2)
